# TE11

Organism: Homo sapiens
Source: Harmonizome dataset DepMap CRISPR Gene Dependency
Set type: cell line
Association: gene-cell line associations by sensitivity of cell line to gene knockdown
Measurement: relative cell proliferation

Esophageal Squamous Cell Carcinoma cell line (Cancer Dependency Map)

Genes (333):
CAMK1G, ELN, IMMP2L, SLC6A1, COA4, NR1H2, AAR2, NEURL4, SMIM20, MKRN2, SLF1, IQGAP1, TRMT10A, FASTKD2, RXRA, SIX6, FGF19, CLPP, MTX2, HTRA2, XPNPEP3, ADGRE5, CORO1C, CORO2A, QRICH2,
TOMM6, PPOX, FGD5, GCGR, CLUH, HMBS, PRRT3, CWF19L1, NDUFAF5, ZNF169, CSNK1D, COX8A, CLPX, PET100, STAU1, TRIP4, YBEY, CNOT4, MTCH2, NCDN, AJUBA, SUPT3H, SLC1A6, TMEM41A, COL1A1,
ZBTB8B, HCCS, WBP4, CACNG1, NDUFAF6, SACK1H, PBRM1, PLAC8, PHGR1, COX14, CLPB, MIIP, MRM3, COX15, NKX2-5, GTF2IRD1, USP17L10, NUBPL, MPV17L2, NDUFA3, DMAC1, WRAP73, COX19, KIDINS220, LIG3,
MRGPRD, IREB2, PCYT2, CTRC, SCO1, MTERF3, GJD3, HAX1, CCDC77, ZC3H4, NFU1, LARP7, CARTPT, PGPEP1, TIAL1, CEP44, REXO2, OR1G1, PRR22, COQ7, PDE2A, MTF1, TFB1M, G6PD, CDC50A,
AGPAT2, PDLIM7, ERBB3, SRRD, UROS, NME6, CTTN, IFI27L1, FAM131C, AMBRA1, G3BP1, MED16, JPH4, PET117, FOXRED1, MTO1, THAP12, SLC31A1, HIGD1A, GTPBP8, RIPK1, RASGRP2, COQ5, NINJ2, GRSF1,
TMSB4X, RERE, COX18, FLYWCH1, FDX1, BACH1, TTC7A, ATP6V0E1, MRPL30, MED25, SIRT1, STEEP1, RPUSD3, DPCD, EXTL1, BIRC2, NDUFAF7, USP1, GIGYF2, FASTKD5, MTIF2, C19orf38, STARD9, CHCHD3, RTN4IP1,
ADISSP, XCL2, MRC2, ATP2B2, ARSG, TCEA3, KLHDC4, NSRP1, WDR4, ATP2B1, DMAC2, NDUFAF4, TIMM17A, COA3, GMEB2, DLG4, PSKH2, TOMM70, TACO1, NDUFA10, NARS2, WNT10B, MCAT, COQ3, GPR176,
NFE2L2, MCRIP1, AK1, CACNA1A, ASCC2, SMARCD2, ADPRHL1, SMOX, NDUFA1, TRIM28, NDUFS7, PDE12, TMEM242, MTFMT, SLC33A1, SLC30A9, TASOR2, GADD45GIP1, ADCY4, TRNP1, COA6, TMCO6, PITRM1, SRARP, CFAP410,
BLM, POC1A, DDX19A, BRD7, FAM194C, GTPBP10, MRPL22, HNRNPD, NDUFC1, NEURL2, NOA1, RHPN1, ALAD, NDUFA9, NPB, YME1L1, MTG1, ADAT2, E2F2, RBM18, APTX, ECSIT, LAMTOR1, GPS2, TMOD2,
PAXIP1, SREBF1, SRSF9, SNRPA, RMND1, TRIM46, CCDC177, MRPL44, TIMM8A, NKAPD1, SLC39A11, ARID4B, DDX28, RIPPLY3, USP54, DARS2, NDUFB11, HNRNPF, FGF1, ZNF683, NDUFS6, FUBP1, DCTN1, MRPL2, GCKR,
GATB, PYURF, HEBP1, THRAP3, LDB3, TJAP1, CD2BP2, MRM2, MT1G, MIPEP, IKZF4, TRAF2, RGS14, IBA57, NDUFV2, PPIH, PTDSS1, UBE2K, TRUB2, ZFP36L1, FOXK1, OR7C1, SCO2, CIITA, FLII,
CYB5B, DNAAF5, CMC1, UCN2, UBB, WIZ, SELENOI, LRRC43, UBA6, DLL4, RRAGC, CIBAR2, TRIT1, AHDC1, NDUFAF3, IFNA21, MTRF1L, CHRNA4, NDUFB2, GLRX3, CCDC6, CLDN16, CTDSPL2, ARHGAP23, PLA2G3,
CHD8, CCDC51, CCNC, CDK8, PIH1D1, HARS2, ZNHIT1, DPH1, MTRFR, XPR1, GFM2, NGRN, PTCD1, VRTN, MRPL20, FKBPL, RASAL3, MRPS18C, RMI2, ELL2, GGT5, IFNA1, PLA2R1, CIDEC, CAMK1,
COX4I1, MT1X, BIRC6, MCPH1, TADA2B, TRIP12, COX10, ZNF224

Link: https://depmap.org/portal/cell_line/ACH-000488
